Organism: Homo sapiens
Source: DisGeNET, curated associations
Class: Disease or Syndrome

Associated genes (16):
- HSPG2 (heparan sulfate proteoglycan 2): score 0.93; CTD, GENOMICS_ENGLAND, UNIPROT; 3 papers
- BCL2 (BCL2 apoptosis regulator): score 0.30; CTD; 1 papers
- COL2A1 (collagen type II alpha 1 chain): score 0.30; CTD; 1 papers
- COL9A1 (collagen type IX alpha 1 chain): score 0.30; CTD; 2 papers
- COL11A1 (collagen type XI alpha 1 chain): score 0.30; CTD; 1 papers
- FLNA (filamin A): score 0.30; CTD; 1 papers
- FLT1 (fms related receptor tyrosine kinase 1): score 0.30; CTD; 1 papers
- GLB1 (galactosidase beta 1): score 0.30; CTD; 1 papers
- KDR (kinase insert domain receptor): score 0.30; CTD; 1 papers
- TRAPPC2 (trafficking protein particle complex subunit 2): score 0.30; CTD; 0 papers
- VEGFA (vascular endothelial growth factor A): score 0.30; CTD; 1 papers
- CHST3 (carbohydrate sulfotransferase 3): score 0.30; CTD; 1 papers
- ADAMTSL2 (ADAMTS like 2): score 0.30; CTD; 1 papers
- DLL3 (delta like canonical Notch ligand 3): score 0.30; CTD; 1 papers
- SOST (sclerostin): score 0.30; CTD; 0 papers
- TRPV4 (transient receptor potential cation channel subfamily V member 4): score 0.30; CTD; 1 papers

Disease: Schwartz-Jampel Syndrome, Type 1
UMLS: C4551479
